# lagging strand elongation

Organism: Danio rerio
Source: Gene Ontology annotations
Aspect: biological process
Evidence codes: IBA biological aspect of ancestor

The process in which an existing DNA strand is extended in a net 3' to 5' direction by activities including the addition of nucleotides to the 3' end of the strand, complementary to an existing template, as part of DNA replication. Lagging strand DNA elongation proceeds by discontinuous synthesis of short stretches of DNA, known as Okazaki fragments, from RNA primers; these fragments are then joined by DNA ligase. Although each segment of nascent DNA is synthesized in the 5' to 3' direction, the overall direction of lagging strand synthesis is 3' to 5', mirroring the progress of the replication fork.

Genes annotated directly (3):
- lig1 (DNA ligase 1): involved in, IBA
- pola1 (polymerase (DNA directed), alpha 1): involved in, IBA
- lig3 (DNA ligase 3): involved in, IBA

Further genes annotated to more specific terms (1):
dna2

Identifier: GO:0006273
Parent terms: is a DNA strand elongation involved in DNA replication
Child terms with annotated genes: DNA replication, Okazaki fragment processing (2)
